Organism: Homo sapiens
Source: DisGeNET, all sources
Class: Disease or Syndrome

Score 0.3 or more (3):
FCGR3A, FCGR3B, ITGAM

Score below 0.1, mostly text-mined (4):
EPHA4 CCL5 LEFTY1 CHCHD2

Disease: Lupus Vasculitis, Central Nervous System
UMLS: C0752332
